GO term: cellular response to forskolin
Species: Mus musculus
Database: Gene Ontology annotations
Description: Any process that results in a change in state or activity of a cell (in terms of movement, secretion, enzyme production, gene expression, etc.) as a result of a forskolin stimulus.
Identifier: GO:1904322
Parent terms: is a cellular response to lipid; is a cellular response to alcohol; is a cellular response to ketone; is a response to forskolin
Aspect: biological process
Evidence codes: IDA direct assay; IEA electronic annotation; IMP mutant phenotype; ISO sequence orthology; ISS sequence or structural similarity

Genes annotated directly (13):
- Gnai1 (G protein subunit alpha i1): involved in, ISS; ISO
- Adcy3 (adenylate cyclase 3): involved in, IMP PMID:11055432; ISO; IEA
- Efna5 (ephrin A5): acts upstream of or within, IDA PMID:23242526
- Adcy1 (adenylate cyclase 1): involved in, ISS
- Adcy6 (adenylate cyclase 6): involved in, IMP PMID:20466003; ISO
- Rap1a (Rap1a member of RAS oncogene family): involved in, ISO; IEA
- Epha5 (Eph receptor A5): acts upstream of or within, IDA PMID:23242526
- Cftr (CF transmembrane conductance regulator): involved in, ISS; IEA; ISO
- Creb1 (cAMP responsive element binding protein 1): involved in, IEA; ISO PMID:25644539
- Fdx1 (ferredoxin 1): acts upstream of or within, IDA PMID:7495857 | involved in, IEA
- Adcy8 (adenylate cyclase 8): involved in, ISS; ISO
- Adcy2 (adenylate cyclase 2): involved in, ISS; ISO
- Adcy5 (adenylate cyclase 5): involved in, ISS; IEA; ISO

Genes annotated directly: involved in, ISO (5):
Rap1b, Ahr, Ptger3, Slc5a5, Hdac8

Genes annotated directly: involved in, IEA (11):
Mir466b-2, Akr1c18, Mir466b-8, Mir466c-1, Mir342, Mir466b-3, Mir466e, Fdx2, Mir466, Mir466p, Mir466b-1
